type I activin receptor binding
Gallus gallus, Gene Ontology annotations

Binding to a type I activin receptor.

Identifier: GO:0070698
Parent terms: is a activin receptor binding
Aspect: molecular function
Evidence codes: IEA electronic annotation

Genes annotated directly (1):
- SMAD6 (SMAD family member 6): enables, IEA
